# resistance to clotrimazole

Organism: Schizosaccharomyces pombe
Source: PomBase single-locus phenotype annotations

An increased chemical resistance phenotype observed in the vegetative growth phase of the life cycle in which cells grow in the presence of a higher concentration of clotrimazole than normal.

Genes whose perturbation gives this phenotype (26):
- amo1 (nuclear rim protein Amo1): amo1delta (deletion, cell growth assay) PMID:22252817
- apl3 (AP-2 adaptor complex subunit Alp3): apl3delta (deletion, cell growth assay) PMID:22252817
- atf1 (Atf-CREB family transcription factor Atf1): atf1delta (deletion, cell growth assay) PMID:26108447
- bfr1 (plasma membrane brefeldin A efflux transporter Bfr1): bfr1+ (wild_type, Overexpression, cell growth assay) PMID:26628015
- cup1 (protein cup1): cup1+ (wild_type, Knockdown, cell growth assay) PMID:32908306
- erg1 (squalene monooxygenase Erg1): erg1+ (wild_type, Overexpression, cell growth assay) PMID:26628015
- erg11 (sterol 14-demethylase): erg11+ (wild_type, Overexpression, cell growth assay) PMID:26628015
- hba1 (Ran GTPase-binding protein Hba1): hba1delta (deletion, cell growth assay) PMID:32908306
- mcs4 (response regulator Mcs4): mcs4delta (deletion, cell growth assay) PMID:26108447
- mic26 (protein Mic26): mic26delta (deletion, cell growth assay) PMID:22252817
- mss116 (ATP-dependent RNA helicase Mss116): mss116delta (deletion, cell growth assay) PMID:22252817
- nat2 (N alpha-acetylation related protein Nat2): nat2delta (deletion, cell growth assay) PMID:22252817
- pap1 (DNA-binding transcription factor, oxidative stress-responsive Pap1/Caf3): pap1+ (wild_type, Overexpression, cell growth assay) PMID:30181366
- phb1 (prohibitin Phb1): phb1delta (deletion, cell growth assay) PMID:30181366
- phb2 (prohibitin Phb2): phb2delta (deletion, cell growth assay) PMID:30181366; phb2+ (wild_type, Overexpression, cell growth assay) PMID:30181366
- php3 (CCAAT-binding factor complex subunit Php3): php3delta (deletion, cell growth assay) PMID:22252817
- prt1 (transcription factor): prt1+ (wild_type, Overexpression, cell growth assay) PMID:26628015
- raf1 (CLRC ubiquitin ligase complex WD repeat subunit Raf1/Dos1): raf1+ (wild_type, Overexpression, cell growth assay) PMID:41501458
- SPOM_SPBC1861.05 (carbohydrate kinase): SPBC1861.05delta (deletion, cell growth assay) PMID:22252817
- ssr4 (SWI/SNF and RSC complex subunit Ssr4): ssr4delta (deletion, cell growth assay) PMID:22252817
- sty1 (mitogen-activated protein kinase Sty1): sty1delta (deletion, cell growth assay) PMID:26108447
- tom7 (mitochondrial TOM complex subunit Tom7): tom7delta (deletion, cell growth assay) PMID:22252817
- ubr11 (ubiquitin-protein ligase E3 Ubr11): ubr11delta (deletion, cell growth assay) PMID:22252817
- upf1 (ATP-dependent RNA helicase Upf1): upf1delta (deletion, cell growth assay) PMID:41501458
- win1 (MAP kinase kinase kinase Win1): win1delta (deletion, cell growth assay) PMID:26108447
- wis4 (MAP kinase kinase kinase Wis4): wis4delta (deletion, cell growth assay) PMID:26108447

Identifier: FYPO:0002766
Synonyms: resistance to clotrimazole during vegetative growth; resistant to clotrimazole
Parent terms: is a increased resistance to chemical during vegetative growth
